Organism: Homo sapiens
Source: miEAA, NPInter mature

microRNAs (72):
- hsa-miR-193b-3p
- hsa-miR-4277
- hsa-miR-519c-3p
- hsa-miR-34c-3p
- hsa-miR-570-3p
- hsa-miR-2116-3p
- hsa-miR-323a-3p
- hsa-miR-485-3p
- hsa-miR-15b-3p
- hsa-miR-301a-3p
- hsa-miR-143-3p
- hsa-miR-371a-3p
- hsa-miR-582-3p
- hsa-miR-454-3p
- hsa-miR-148b-3p
- hsa-miR-30a-3p
- hsa-miR-498-5p
- hsa-miR-130b-3p
- hsa-miR-32-3p
- hsa-miR-660-5p
- hsa-miR-3168
- hsa-miR-381-3p
- hsa-miR-489-3p
- hsa-miR-34a-3p
- hsa-miR-301b-3p
- hsa-miR-300
- hsa-miR-4282
- hsa-miR-203a-3p
- hsa-miR-125b-1-3p
- hsa-miR-362-3p
- hsa-miR-502-3p
- hsa-miR-1284
- hsa-miR-888-3p
- hsa-miR-592
- hsa-miR-643
- hsa-miR-657
- hsa-miR-338-3p
- hsa-miR-544a
- hsa-miR-130a-3p
- hsa-miR-629-3p
- hsa-miR-148a-3p
- hsa-miR-200c-3p
- hsa-miR-802
- hsa-miR-522-3p
- hsa-miR-500b-5p
- hsa-miR-3143
- hsa-miR-4326
- hsa-miR-542-3p
- hsa-miR-4295
- hsa-miR-1324
- hsa-miR-891b
- hsa-miR-519a-3p
- hsa-miR-26b-3p
- hsa-miR-501-3p
- hsa-miR-30e-3p
- hsa-miR-885-3p
- hsa-miR-1825
- hsa-miR-200b-3p
- hsa-miR-152-3p
- hsa-miR-299-3p
- hsa-miR-519b-3p
- hsa-miR-34b-3p
- hsa-miR-548c-3p
- hsa-miR-154-3p
- hsa-miR-374b-3p
- hsa-miR-374a-3p
- hsa-miR-4276
- hsa-miR-655-3p
- hsa-miR-30d-3p
- hsa-miR-429
- hsa-miR-500a-3p
- hsa-miR-3163

microRNA set: TAX1BP1
